Organism: Xenopus laevis
Source: Gene Ontology annotations
Aspect: biological process
Evidence codes: IEA electronic annotation; ISS sequence or structural similarity

Genes annotated directly (1):
- slc32a1.S (solute carrier family 32 member 1 S homeolog): acts upstream of or within, ISS; IEA

GO term: gamma-aminobutyric acid import
The directed movement of gamma-aminobutyric acid (GABA, 4-aminobutyrate) into a cell or organelle.
Identifier: GO:0051939
Synonyms: 4-aminobutyrate import; GABA import; gamma-aminobutyrate import; gamma-aminobutyric acid uptake
Parent terms: is a acidic amino acid transport; is a gamma-aminobutyric acid transport
